Organism: Homo sapiens
Source: Harmonizome dataset DISEASES Text-mining Gene-Disease Association Evidence Scores
Set type: disease
Association: gene-disease associations from automated text-mining of biomedical literature
Measurement: association by text-mining

Genes (7):
TRPV4, PAPSS2, WDR72, GALNS, FST, GLB1, MGAM

Set: brachyolmia
An osteochondrodysplasia characterized by generalized platyspondyly without significant long bone abnormalities and short stature. (Human Disease Ontology, DOID_0050690)
